Gene set: Pancreatitis, Chronic
Species: Homo sapiens
Database: Enrichr library DisGeNET
Set type: genes associated with a disease
Resource: https://www.disgenet.org

Genes (301):
CAT, FGF5, CCL28, PPT1, AKR1A1, KRT18, JAG1, TP53, PROM1, TNFRSF10A, ADIPOQ, P2RY6, CXCL10, ALDH2, COL11A1, CELA1, CDX2, TMEM238L, PTCH1, EMC3, ATF4, NNT, GCG, PTHLH, SPARCL1,
STS, GORASP1, GIP, MZB1, CYP2E1, IL33, IL1A, TNFSF10, LUM, NOX1, EGFR, SLC37A4, GGTLC4P, TNF, TNFRSF10B, XBP1, GGTLC3, GAPDH, FOXP3, HEY2, HSPA5, UHRF1, TACR3, CXCR3, ADH1B,
LGALS3, TACR1, CD14, VEGFA, LGALS1, GLI1, MIR216A, FXYD3, IL1B, ENTPD1, BNIP3, MMP11, GCH1, SIRT1, HLA-A, PRSS1, TGFA, ATP8B1, ELK3, CRISPLD2, MIR203A, HHIP, SMN1, RASSF6, FAS,
NGFR, DCTN6, ABCB1, IL2RB, SCT, TFPI2, MIR155, CPA2, HDAC1, MSX2, CCR6, LEP, FGF2, LCN2, ABCC2, SMAD4, CPB1, MIR10B, GDE1, PSCA, MIR483, TICAM2, TACR2, DUSP1, SFRP1,
KRAS, ERBB2, BRCA2, ICAM1, PRSS3P1, CPA1, NLRP3, SERPINA3, ENTPD2, PNPLA3, ADM, TXN, SMN2, SIGLEC7, ZNRD2, CCL20, SOAT1, PLCG1, TNFRSF10C, SDC2, MMP10, PDX1, NOTCH2, MSLN, IL6,
CCK, SERPINE2, LTA, HLA-B, CEACAM1, APOC1, MUC2, CXCL8, FLVCR1, ADH4, CCKBR, MTHFR, CRISP3, BHLHA15, JCHAIN, RBM27, KRT8, TAC1, CUX1, PSIP1, EGF, A4GNT, CHI3L1, NTF3, MIR148A,
PRSS58, MUC7, S100A4, TFIP11, ERBB3, CYP24A1, TNFRSF10D, CX3CR1, ISG20, PSMD9, PDHX, HCLS1, GGT2P, DCN, HOXC8, RIPPLY1, PRF1, LEPQTL1, ATG5, LIAT1, POTEF, CTRC, TNFRSF1B, CCND1, MUC1,
DUOX2, SDC1, TNC, WNK1, SPP1, SYT1, THBS1, COL1A1, MIR200B, EBPL, CASR, MIR21, SPINK1, MIF, CLDN2, HLA-DRB1, SOD2, ANG, CDKN2A, NFATC1, TGFB1, MMP7, KLHL1, FUT2, CFB,
IL2RA, ADCYAP1, ZGLP1, IHH, APOE, NUTF2P3, MIR1290, CDC20, BGLAP, PRSS2, ST8SIA4, REG3A, TMED7, LMF1, MUC5AC, RELA, PRSS3, EDN1, TYMP, ARTN, F3, PPP5C, IL13, GP2, IL18,
RGCC, CXCL14, HRAS, GLP1R, NOTCH3, IL10, WNK2, TBC1D9, MUC4, MORC4, HSP90B1, FASLG, MAP4K1, CLU, PON1, HIC1, KHSRP, IFI27, IFNG, PRSS3P2, MIR217, EHMT1, HSPA1A, CEL, CFTR,
SERPINA13P, WAS, NPTX2, GGTLC5P, GGT1, TMED7-TICAM2, HSPA2, L1CAM, TK1, ADH1C, SPARC, F2RL1, TFF1, STAT3, P2RX7, ABO, APOC2, NR4A1, NGF, NTSR1, CCN5, MT-TK, MIR135B, CX3CL1, P2RY2,
IBSP, CCL8, VDR, SYCE1L, MUC6, CELP, MTG1, ACTB, MT-TL1, GPIHBP1, CCL2, NTRK1, HSPA1B, GREM1, FGF1, IL33R, REG1A, UGT1A7, CEMP1, SHH, KRT20, HFE, LPL, GSTT1, PTGS2,
TMED1
